# B-Cell Chronic Lymphocytic Leukemia

Organism: Mus musculus
Source: Rat Genome Database disease ontology annotations
Evidence codes: IMP mutant phenotype; ISO sequence orthology

A chronic leukemia characterized by abnormal B-lymphocytes and often generalized lymphadenopathy. In patients presenting predominately with blood and bone marrow involvement it is called chronic lymphocytic leukemia (CLL); in those predominately with enlarged lymph nodes it is called small lymphocytic lymphoma. These terms represent spectrums of the same disease.

Genes annotated directly (65):
- Abcg2 (ATP binding cassette subfamily G member 2 (Junior blood group)): susceptibility, ISO PMID:21918980
- Acoxl (acyl-Coenzyme A oxidase-like): ISO from CTD PMID:23770605
- Aicda (activation-induced cytidine deaminase): disease progression, ISO PMID:21133730
- Apoe (apolipoprotein E): disease progression, ISO PMID:18784741
- Atm (ataxia telangiectasia mutated): ISO from CTD PMID:17968022
- Bcl11a (BCL11 transcription factor A): ISO PMID:11719382
- Bcl2 (B cell leukemia/lymphoma 2): ISO from CTD PMID:21750559 | severity, ISO PMID:16960146; ISO PMID:20001236 | treatment, ISO PMID:17296974
- Bmf (BCL2 modifying factor): ISO from CTD PMID:23770605
- Btk (Bruton agammaglobulinemia tyrosine kinase): treatment, ISO PMID:23045577
- Cbl (Cbl proto-oncogene): ISO PMID:17804547 | severity, ISO PMID:17804547
- Ccdc50 (coiled-coil domain containing 50): ISO PMID:19641524
- Cd40 (CD40 antigen): ISO PMID:20616215
- Cd40lg (CD40 ligand): IMP PMID:20882050
- Cd5 (CD5 antigen): ISO from CTD PMID:18006695
- Cd79b (CD79B antigen): ISO PMID:10090943; ISO PMID:10552962; ISO PMID:9269755
- Cd86 (CD86 antigen): severity, ISO PMID:25179679
- Cpeb1 (cytoplasmic polyadenylation element binding protein 1): ISO from CTD PMID:20062064
- Ctla4 (cytotoxic T-lymphocyte-associated protein 4): ISO PMID:15914560; ISO PMID:16094420
- Dkc1 (dyskeratosis congenita 1, dyskerin): ISO PMID:18077792
- Dnmt3b (DNA methyltransferase 3B): ISO PMID:15467427
- Ercc2 (excision repair cross-complementing rodent repair deficiency, complementation group 2): ISO PMID:22739018 | severity, ISO PMID:19484764
- Farp2 (FERM, RhoGEF and pleckstrin domain protein 2): ISO from CTD PMID:20062064
- Fas (Fas cell surface death receptor): disease progression, ISO PMID:12901972
- Gnas (GNAS complex locus): disease progression, ISO PMID:17020971
- Icam1 (intercellular adhesion molecule 1): severity, ISO PMID:7658704
- Ifng (interferon gamma): susceptibility, ISO PMID:19757192
- Il10 (interleukin 10): ISO PMID:19573080 | disease progression, ISO PMID:10638947; ISO PMID:22945689
- Il19 (interleukin 19): ISO from CTD PMID:18006695
- Il1a (interleukin 1 alpha): ISO PMID:19074885
- Il1b (interleukin 1 beta): ISO PMID:18271063 | severity, ISO PMID:10870116
- Il1rn (interleukin 1 receptor antagonist): ISO PMID:10870116
- Il6 (interleukin 6): ISO PMID:10870116; ISO from CTD PMID:18006695
- Irf4 (interferon regulatory factor 4): ISO from CTD PMID:18758461 | disease progression, ISO PMID:12079517; ISO PMID:12393648
- Itga4 (integrin alpha 4): ISO from CTD PMID:21093051
- Lef1 (lymphoid enhancer binding factor 1): ISO from CTD PMID:23770605
- Mir143 (microRNA 143): ISO from CTD PMID:17892514
- Mir145a (microRNA 145a): ISO from CTD PMID:17892514
- Ms4a1 (membrane-spanning 4-domains, subfamily A, member 1): ISO PMID:19911856
- Mthfr (methylenetetrahydrofolate reductase): ISO from CTD PMID:16706930
- P2rx7 (purinergic receptor P2X, ligand-gated ion channel, 7): ISO from CTD PMID:11003599
- Pecam1 (platelet/endothelial cell adhesion molecule 1): severity, ISO PMID:12673718
- Plcg2 (phospholipase C, gamma 2): ISO from CTD PMID:27542411
- Pmaip1 (phorbol-12-myristate-13-acetate-induced protein 1): ISO from CTD PMID:23770605
- Polb (polymerase (DNA directed), beta): ISO from CTD PMID:18006695
- Ppp2r5c (protein phosphatase 2, regulatory subunit B', gamma): ISO from CTD PMID:16038780
- Pramex1 (PRAME like, X-linked 1): ISO PMID:16620968
- Prkd2 (protein kinase D2): ISO from CTD PMID:18758461
- Ptgs2 (prostaglandin-endoperoxide synthase 2): ISO from CTD PMID:16314473
- Qpct (glutaminyl-peptide cyclotransferase (glutaminyl cyclase)): ISO from CTD PMID:23770605
- Rbl2 (RB transcriptional corepressor like 2): ISO from CTD PMID:16038780
- Sf3b1 (splicing factor 3b, subunit 1): ISO from CTD PMID:22158541
- Sp140 (Sp140 nuclear body protein): ISO from CTD PMID:18758461
- Tert (telomerase reverse transcriptase): disease progression, ISO PMID:17344921
- Tfrc (transferrin receptor): ISO from CTD PMID:16904380
- Thbd (thrombomodulin): ISO PMID:21812019
- Tnf (tumor necrosis factor): disease progression, ISO PMID:12010662; ISO PMID:22945689
- Tnfrsf10b (tumor necrosis factor receptor superfamily, member 10b): ISO PMID:16217763 | susceptibility, ISO PMID:15531454
- Tnfrsf11a (tumor necrosis factor receptor superfamily, member 11a, NFKB activator): ISO from CTD PMID:16270354
- Tnfsf11 (tumor necrosis factor (ligand) superfamily, member 11): ISO from CTD PMID:16270354
- Tnfsf13 (tumor necrosis factor (ligand) superfamily, member 13): ISO PMID:15488762
- Tnfsf8 (tumor necrosis factor (ligand) superfamily, member 8): ISO from CTD PMID:9058727
- Topbp1 (topoisomerase (DNA) II binding protein 1): ISO from CTD PMID:18006695
- Trp53 (transformation related protein 53): ISO from ClinVar; ISO from CTD PMID:16439677 | disease progression, ISO PMID:10867151
- Vdr (vitamin D (1,25-dihydroxyvitamin D3) receptor): ISO from CTD PMID:12446453
- Xrcc1 (X-ray repair complementing 1): severity, ISO PMID:19484764

Shown not to apply (4):
- Bcl2 : no association, ISO PMID:17959858
- Fcgr4 (Fc receptor, IgG, low affinity IV): no association, ISO PMID:14563637
- Il10 : no association, ISO PMID:19573080
- Xrcc1 : no association, ISO PMID:19484764

Identifier: DOID:9002227
Synonyms: BCLL; chronic B-cell leukemia; chronic B-cell leukemias; Chronic B-Lymphocytic Leukemia; chronic B-lymphocytic leukemias; Chronic Lymphoblastic Leukemia
Parent terms: is a B-lymphoblastic leukemia/lymphoma; is a chronic lymphocytic leukemia
